# glycerol-3-phosphate O-acyltransferase activity

Organism: Danio rerio
Source: Gene Ontology annotations
Aspect: molecular function
Evidence codes: IBA biological aspect of ancestor; IEA electronic annotation; ISS sequence or structural similarity

Catalysis of the reaction: an acyl-CoA + sn-glycerol 3-phosphate = a 1-acyl-sn-glycero-3-phosphate + CoA.

Genes annotated directly (3):
- agpat9l (1-acylglycerol-3-phosphate O-acyltransferase 9, like): enables, IEA; ISS
- gpam (glycerol-3-phosphate acyltransferase, mitochondrial): enables, IEA; IBA
- gpat3 (glycerol-3-phosphate acyltransferase 3): enables, IEA; ISS

Identifier: GO:0004366
Parent terms: is a acyltransferase activity, transferring groups other than amino-acyl groups
